Organism: Mus musculus
Source: Alliance of Genome Resources disease annotations
Evidence codes: IEA electronic annotation; TAS traceable author statement

Associated genes (1):
- Slc1a4 (solute carrier family 1 (glutamate/neutral amino acid transporter), member 4): implicated, TAS (Slc1a4<em2Tmg>) PMID:37642681 | implicated via orthology, IEA based on SLC1A4 (Hsa)

Disease: spastic tetraplegia, thin corpus callosum, and progressive microcephaly
An autosomal recessive intellectual developmental disorder characterized by neonatal or infantile onset of spastic tetraplegia, thin corpus callosum, progressive microcephaly, and severely impaired global development that has material basis in homozygous or compound heterozygous mutation in the SLC1A4 gene on chromosome 2p14.
Identifier: DOID:0070537
Synonyms: SLC1A4-related condition; SPASTIC TETRAPLEGIA-THIN CORPUS CALLOSUM-PROGRESSIVE POSTNATAL MICROCEPHALY SYNDROME; SPATCCM
Parent terms: is a autosomal recessive intellectual developmental disorder; is a microcephaly; is a hereditary spastic paraplegia; is a Agenesis of Corpus Callosum
